Organism: Homo sapiens
Source: PathWhiz, Enrichment Map gene sets

Genes (2):
HSP90AA1, NR3C1

Pathway: Prednisolone Metabolism Pathway
Identifier: PW000608
